Organism: Mus musculus
Source: miEAA, GO Annotations indirect mature

microRNAs (2):
- mmu-miR-3112-5p
- mmu-miR-376b-3p

microRNA set: T-helper 17 cell chemotaxis (GO:0035705)
